Organism: Homo sapiens
Source: Alliance of Genome Resources disease annotations
Evidence codes: IAGP association of genotype and phenotype; IEA electronic annotation

Associated genes (2):
- SMARCA4 (SWI/SNF related BAF chromatin remodeling complex subunit ATPase 4): implicated via orthology, IEA based on brm (Dme)
- SMARCA2 (SWI/SNF related BAF chromatin remodeling complex subunit ATPase 2): implicated, IAGP | implicated via orthology, IEA based on brm (Dme)

Disease: Nicolaides-Baraitser syndrome
A syndrome that is characterized by severely impaired intellectual development, early-onset seizures, short stature, dysmorphic facial features, and sparse hair and that has material basis in heterozygous mutation in the SMARCA2 gene on chromosome 9p24.
Identifier: DOID:0081441
Synonyms: intellectual disability-sparse hair-brachydactyly syndrome; NBS; NCBRS; sparse hair and mental retardation; sparse hair-impaired intellectual development syndrome
Parent terms: is a autosomal dominant disease; is a intellectual disability; is a syndrome; is a hypotrichosis; is a Congenital Foot Deformities; is a Facies
